Set: Ventricular fibrillation idiopathic
Species: Homo sapiens
Database: Enrichr library Rare Diseases AutoRIF Gene Lists
Set type: genes associated with a disease
Resource: https://amp.pharm.mssm.edu/geneshot/

Genes (100):
ACE, ACR, ACTN2, ADRB1, ADRB2, AKAP9, ANK2, APCS, ATR, BAD, BAX, C3, CA2, CACNA1C, CACNA2D1, CACNB2, CAD, CALM1, CALM2, CAST, CAV1, CBLIF, CD34, CD4, CILK1,
COIL, CRP, CSK, CTNNA3, CXADR, DPP6, DSP, EFS, EMB, EPX, FAP, GAN, GATA4, GDA, GPD1, GPD1L, HCN4, HP, IDE, IL6, INA, INHA, IRX3, KCND3, KCNE1,
KCNE2, KCNE5, KCNH2, KCNJ2, KCNJ5, KCNJ8, KCNK1, KCNK17, KCNQ1, KIN, LMNA, MAF, MAL, MOK, MSC, MVD, MVP, MYBPC3, MYH7, MYPN, NAV1, NEBL, NEXN, NODAL, NOS3,
PICALM, PKP2, PLN, POLI, POMC, PTS, RAN, RHD, RYR1, RYR2, RYR3, SCD, SCN10A, SCN3B, SCN5A, SEMA3A, SHD, SNTA1, SPIC, TCAP, TNNI3, TNNI3K, TNNT2, TTN, VIP
